GO term: specification of anterior mesonephric tubule identity
Species: Gallus gallus
Database: Gene Ontology annotations
Description: The process in which the tubules of the anterior mesonephros acquire their identity.
Identifier: GO:0072168
Parent terms: is a specification of mesonephric tubule identity; part of anterior mesonephric tubule development
Aspect: biological process
Evidence codes: IEA electronic annotation

Genes annotated directly (1):
- OSR1 (odd-skipped related transciption factor 1): involved in, IEA
